metachondromatosis
Homo sapiens, Rat Genome Database disease ontology annotations

An osteochondrodysplasia characterized by the presence of both multiple multiple enchondromas and exostoses that has material basis in heterozygous mutation in the PTPN11 gene on chromosome 12q24.13.

Identifier: DOID:0111512
Synonyms: METCDS
Parent terms: is a hereditary multiple exostoses; is a Bone Neoplasms
Evidence codes: EXP inferred from experiment; IAGP association of genotype and phenotype

Genes annotated directly (1):
- PTPN11 (protein tyrosine phosphatase non-receptor type 11): EXP from CTD; IAGP from ClinVar; IAGP from OMIM; 19 more
